Organism: Homo sapiens
Source: Harmonizome dataset GeneRIF Biological Term Annotations
Set type: biological term
Association: gene-biological term associations from literature-supported statements describing functions of genes
Measurement: association by literature curation

Genes (1431):
SYCN, PBX1, IL17F, MIR29A, GLUL, IRS4, ARHGDIB, MIR142, SLC30A5, FOXO1, MIR196A1, ACTA2, MMP1, OGFR, AMY2A, FKBP5, SLC26A3, NOTCH2, ABCC4, PALLD, MICB, DNMT3A, F2RL1, ANGPT2, HMGB2,
LMO2, SKI, MTNR1A, TERT, EIF4A3, MIR1181, NTN1, SSTR5, SDF2L1, MAG, LIMS1, CASP9, MGAT4B, HOXA10, ADGRG1, PAWR, PON1, HLA-A, ACTN4, AREG, TRPM2, CLTRN, MAP3K11, VDR, XPO1,
MAPK3, MIR630, ITGB3, SQSTM1, NFKBIA, PTN, ARPC4, CEACAM3, NDRG2, GATA3, LDHA, NOS2, EPHA4, ABCC5, TP63, HLA-DRB1, ITGA2, ST14, LOX, MCL1, HSPA1A, MIR124-2, PRKCI, ADAM9, LCN2,
A4GNT, SELENOP, MIR126, VTCN1, PTTG1, MIR10B, TNFRSF1A, ERBB2, WNT7B, EP300, CDX2, COL3A1, LTB4R, RPL19, ARF6, AGRP, G6PC2, WRN, BNIP3, MT3, CD151, SEPTIN5, PHLDA3, ALOX5, CXCL12,
HNF1B, BMP5, LEF1, FOXL1, ECT2, GUCY2F, ZDHHC17, MIR200C, PTK6, CACYBP, FGFR2, PCCA, MDK, MIR196A2, MIR7-1, PRKAA1, ARPC1A, UMPS, MIR124-3, EIF2AK3, ALB, HOXA4, CXCL14, GPC1, ILK,
PSMB9, THBS2, RAN, MIR106A, DLG5, CIB1, ECD, SELP, BCL2L11, TGFB2, RNH1, EIF4E, YTHDC2, WARS1, HGFAC, KHDRBS1, TSPO, NPTX2, TIMP2, IL10, PPID, NGF, YAP1, ACE, ANO1,
MIR545, PDK1, PDGFRB, ADH1B, ALKBH3, CD38, GHRH, BRSK2, PKM, BGLAP, ITGAV, SIRT6, DLC1, MSH2, MIR138-1, SERPINA12, MUC6, RBPJ, TRPA1, DIO3, WNK2, NFATC1, TM4SF1, IGF2BP2, TRPM7,
PC, RPS6KA2, IL6, HSPA5, PFKFB3, AXL, RELN, CLPTM1L, MCPH1, MIR195, PODXL, CD36, KL, MAP1LC3B, RDX, SLC5A1, PEAK1, C3, CDK6, STAT5B, DNMT3B, MIR375, UQCC2, MAP3K1, FOXP3,
BAG1, IFNB1, ENPP2, HAVCR2, DPYD, MAGED1, IGFBP3, RIOK3, CCR5, P2RY2, CTSD, MEIS1, HOTAIR, FGF2, RAP1GAP, NLGN2, BCHE, GLI1, CDK2, EDN1, PIWIL1, ETV4, TRAF2, ALDH1A1, LPL,
MEN1, CD24, TULP3, HRK, MIR10A, LEPQTL1, SPOCK1, CCN3, ST8SIA1, ALDH2, RREB1, ELAVL4, HOXD13, PDGFD, ROCK1, SLC30A8, MLXIPL, RAPGEF3, MAPRE2, CLTC, ID1, SLC2A1, CELA3B, CSNK2A1, COPS5,
HPGD, CSF2, CREM, ADH5, MIR483, ERN1, ENPP1, HTT, RELA, SDC3, DKK1, LGALS1, MIR221, MIR218-1, EGLN1, GABBR1, MSLN, CADM1, NDRG1, MIR27A, HDAC6, PHB1, SERPINA10, MIR130B, MIR219A1,
NEDD9, LEPR, CDKN2B, KDR, MUC2, EMC10, DAG1, MIR17, MIR129-2, NEUROG3, FTH1, CXCR3, PPARG, GADD45A, COL1A1, AKT2, U2AF1, CXCL16, MIR21, SEMA3A, CTSL, IL24, MIR100, MET, CCK,
FGFR4, TIMP3, EIF2S1, HDGF, PMAIP1, AKAP12, IGF2BP3, VTN, RACK1, LOXL2, PHLPP1, KLF6, TOP2A, AGTR1, B3GNT2, CPA1, MIR208A, PLEC, MARVELD2, BTF3, PRNP, A1BG, CCNE2, SOX4, PPARA,
GNE, MIR203A, SHH, SLC35F6, HOXB7, ERBB3, CUX1, CD86, TCF19, KLF4, TP53INP1, IFNA2, ENTPD1, ARTN, VIM, PNKD, UBE2C, CPEB4, ZEB2, FAM3B, PSG2, CAV1, KRT18, CHEK1, TEP1,
GABRB3, IER2, IKBKE, SON, SKAP2, HCAR1, CIP2A, KIT, SLCO1B3, MIR181B1, MIR146A, SFRP1, TTR, SEL1L, BCL2L1, EPHA5, ABCA1, KRT20, CEBPA, FXYD3, PLAU, TRPM3, LRP1, MIR429, RHOA,
E2F1, PLA1A, COL11A1, DPEP1, MIR222, REST, TPH1, IKBKB, INHBA, SLC2A2, PKD2, CCKAR, SMO, PRSS2, P2RY11, NQO1, VSNL1, THRB, HMGA1, FASN, ITGB6, FAP, CX3CR1, CREBBP, MIR7-3,
TNFRSF10A, STMN1, PDPK1, H19, INHBE, HRH3, MIR212, HDAC3, SPARC, TGFA, BEST4, ROCK2, ABCC1, MIR16-1, PENK, SYTL2, TLR4, HHEX, CD40LG, ATP1B1, TNK2, SBF2, TMSB4X, SEMA5A, CYCS,
WNT7A, TXNIP, NEK2, IL27, HSP90AA1, MIR124-1, KCNA3, IDO2, SNAP25, EGFR, DCLK1, IGHE, ACE2, SLC30A2, CPE, ING1, CCND1, PTPN11, MIR135A1, MIR486-1, TNFRSF1B, TAB2, EGLN2, FOXC1, NRTN,
MIR30A, PTGER4, CAVIN1, PAX2, SMAD1, NCOA3, MAP2K4, TTK, KLK7, RASD2, GOLPH3, CD101, IL12A, MALAT1, CHD1, TRPV1, STIM1, ANLN, TIAM1, BRAF, HNF4A, GPRC5A, ADH1C, TOPBP1, ABCG2,
IGFBP5, EGF, GPBAR1, RARG, MIR18A, NME5, MIR148B, OFD1, MIR335, RARA, HS6ST2, CLDN4, MIR155, NEUROD1, SMAD3, CCN2, SPINT1, SMAD4, CD44, PVT1, DDAH2, BEST2, IGF2, SEMA4D, MIR504,
FABP4, SIAH1, TP53, EIF2AK2, EPHA7, RASSF1, SLC28A1, IQGAP1, GCG, CXCL10, INS, CPA2, RAD51, FERMT2, CFL2, MSR1, COL4A2, GLI2, USP10, SST, ATM, IL4R, MSH6, MIR1290, MUC5AC,
ICAM2, SIM2, PLAAT4, NKX6-1, GPER1, FOXA2, FOLH1, AHSG, L1CAM, TAGLN, CAP1, TNFRSF6B, MIR200B, LMX1A, GPR119, SNCG, GPD1, MIA, CLDN18, PSMD10, IGFBP7, GRIA3, CTNNA1, CYP1B1, MTRR,
PAF1, EIF5A, GDI2, CFLAR, MIR337, ADIPOQ, NAT1, BIRC5, SMURF1, MIR210, MTHFR, FERMT1, PLAT, STXBP4, DNASE1, FADD, ITGB4, GPI, CCKBR, GAS5, PPY, MIR132, NUPR1, SOX9, SELE,
STAT1, UGT1A1, CCNI, MIR125B1, LCT, TWIST1, GSTT1, CHGB, PTPN2, ODC1, PTPRN, SYK, HOXB4, GREM1, CCR9, MIR143, CYP17A1, NMU, BTBD10, SFRP5, VEGFA, CTNND1, TUBB3, CYTH2, REG1A,
HSD11B1, BHLHA15, PARPBP, PTGES, CDK4, HDAC2, UGT1A7, TNS4, COL4A5, ITGB1, CNDP2, MIR23B, MIR99B, MIRLET7A1, CD46, MKI67, NFKB1, TGFB1, PNLIPRP2, REG1B, FOXN3, SULF1, CSH1, PCNA, ROBO1,
MIR198, TRIM29, ADIPOR2, F3, FBP1, SLC28A3, HP, ANXA1, SNAI1, APC, CLPS, COX4I2, DPYSL3, KITLG, MBD1, ERG28, MIR548D1, TBX2, JUP, PLA2G6, RAPGEF4, ALX3, MIR9-2, FYN, PFKFB4,
VMP1, S100PBP, MIR497, PAK1, AKT1, APLP2, SLC7A11, TACSTD2, SLC7A5, SELENOT, MAP3K7, THBS1, HMGB1, WNT5A, DDIT3, HNF1A, CS, HIC1, CEACAM5, HDAC7, DKK3, PGR, SMARCA4, SERPINE1, FAS,
TLE1, CDA, VHL, FOXM1, PLAUR, IL33, FGFR1, NUMB, MIR494, BMI1, MIR185, CHRNA7, ATP5F1B, PRKCD, KLK6, CALCA, MTA2, NPHS1, PIK3CG, BAX, ADH1A, BGN, RNASEL, PIAS4, LGR5,
FANCA, RFX6, KRT19, HOXC8, DIABLO, SLC4A4, RUVBL1, IGF1R, NOS1, PTCH1, MIR7-2, GGT1, MAPK8IP1, PDGFB, KDM1A, ITGA6, JUN, ANXA8, ONECUT1, ADM, AKR1B10, HK2, ME1, MUC4, INSR,
HEPH, NTS, EPO, GCK, PAX4, AMBRA1, TNF, DNMT1, HES1, PNLIP, EPHX1, TNFSF13B, GET3, MMP14, ITGA1, REG3A, EEF1A2, CDKN1A, ZG16B, KLK10, RNF13, BEST3, PDPN, ACVR1C, SIN3B,
MIR103A1, ABCC3, FFAR3, PAK4, MAP3K14, GHRL, TGFBI, AGT, PARP1, NR4A1, TP73, SOD3, MIR192, MTOR, DYRK1B, MARVELD3, MMP7, CASP3, SMC1B, MMP3, NAMPT, RGS16, XIAP, ST3GAL4, KISS1,
RALB, NOTCH3, KRT8, S100A2, MTTP, HNRNPA2B1, STX1A, KDM6B, PTEN, IL22RA1, KSR1, ERCC1, KCNJ11, ARAP1, FTO, XRCC1, GFRA1, TNFRSF10D, EDNRB, MIR150, CTNNBIP1, TFAM, KRAS, MIR34B, HDAC11,
MDM2, HSPG2, RXRA, NPY, GHR, FOXO3, CD276, BMPR1A, MICU1, MMP2, POU2F1, MUTYH, PIK3CA, PTK2, KLF7, IL13RA2, GAL, GJA1, ISL1, MRE11, ESR1, RPRM, RASSF2, HRH2, PLPP5,
PROZ, CFTR, LOC645468, FBXW7, MECOM, MIR148A, CAPN2, MIR141, OXCT1, PALB2, SLC39A4, MTA1, CAST, P2RY12, HOXA1, TGFBR3, MYO5A, TRIOBP, HSP90B1, ST8SIA4, MAFA, CHEK2, SLC6A2, ADIPOR1, S100A11,
GJD2, AURKA, IL22, SKP2, CTHRC1, CCNE1, TLR7, CRYAA, OGG1, TXN, MAPK1, WWOX, DIRAS3, IL32, IL18, NRP2, EPHB2, PAX8, FOSB, HSPB1, PASK, SPRY2, LGALS3, BEST1, TRIM33,
OCLN, MIR194-2, F11R, CIAPIN1, IHH, XRCC3, USP9X, NIN, STUB1, CARD10, AFAP1L2, PIM3, SERPINA1, ARL2BP, CEL, RRM1, SLC18A2, SOD2, SFN, GSTM1, MMP21, PROK1, KIF14, MAP4K1, NTRK1,
ENTPD3, TYMS, GFRA2, DUOX2, SCG2, IGFBP2, CDCP1, CHUK, CFL1, NOTCH1, IER3, EPOR, PTGS2, FGFR3, SLC19A3, RHOC, DAB2IP, CCR6, CYP4F2, MUC1, DNAJA1, PDCD4, IL1A, MGAM, PRSS1,
ST18, RBBP9, VAV1, EPAS1, TSC2, BMP4, SLC39A6, RECK, SLC5A8, BACH2, TNK1, AKR7A2, ANXA2, CCL2, GPC3, CDKN2C, TNFAIP3, KLF10, NRG1, SMARCC1, ELK3, PMS1, SERPINB7, STIP1, LYVE1,
POSTN, CCR7, SP1, LLGL1, GLP1R, MMS19, SERPINE2, SPP1, PIM2, IRS1, MTNR1B, MAP3K10, MIR95, MAP2K1, ORAI1, MIR548D2, RAC1, PDX1, UBD, NRP1, HPSE, COL4A1, FOLR2, GNA15, BUB1,
SOX15, ADAM8, MSX2, EGLN3, CYP1A2, ADRB2, PF4, CD80, HEY1, ACVR1B, GAST, ALCAM, YY1, GDF15, STAT6, LMNB1, LEFTY1, FFAR2, ATRX, HGF, MIR193B, MMP9, PRSS3, SFRP4, CRABP2,
PTF1A, IGFBP1, MKNK2, PSME1, TBX21, OS9, SOCS6, COL4A6, MIR224, MIR26A1, CDKAL1, ATG5, BAZ2A, SGK1, IQSEC1, PLK1, JDP2, PROX1, CAPN10, INSM1, GDNF, TFF1, NES, DUOXA2, CTRC,
AICDA, CASP8, SPTBN1, IRF2, GSK3A, CDC25B, LTF, PSCA, ERCC2, BECN1, MIR181A1, SOCS3, CXCR4, VNN1, FSHR, SIX1, LUM, MPO, TFAP2A, GNAS, FOXL2, STK11, MUC16, ASCL1, EZR,
IFNG, CXCL8, AKT3, LAMA2, NTRK3, CCNG2, IFNAR1, PDZD2, HDAC1, CD40, LPAR3, CYP2A6, TLR9, ABCC2, PPP3R1, AGR2, RRM2, CDC20, AGTR2, MIR31, NAT2, EPHA1, ABCB1, CDKN1B, HOXA5,
MIR301A, PYY, DNAJB1P1, JAK3, CTTN, TIMP1, RUNX3, SSTR2, FASLG, POMC, HRH4, DSTN, GNA13, RBP4, CHGA, FLNA, PRKN, ALK, HTATIP2, GPRASP1, EIF3F, IL4, ARMC3, CDKN1C, NCAM1,
CNR2, MIR194-1, BHLHE40, NBL1, ACLY, LMO4, DELEC1, MYC, GIP, MIR200A, SYP, ID3, NFKB2, FZD5, ERBB4, GATA6, CD4, GAD2, ALPG, ARG2, PIM1, ELAVL1, LAPTM4B, RETN, CLU,
NR1H4, LAMC2, S100A6, ITGA3, IGF2R, MST1R, CCNB1, TFF2, PTPN22, SDC1, NQO2, MUC17, HHIP, VEGFD, GMNN, NANOG, RPL39, HNRNPK, ENG, WT1, SFRP2, BCL2, APOC1, DSG2, CD99,
INSIG2, SDC2, INA, IGF1, MGAT4A, MIR216A, MME, GATA4, VCP, CCN5, CDH2, REG4, FGF7, F2RL2, MSN, HMOX1, IRS2, DBP, BRCA1, CYP24A1, RET, PROM1, MIR320C1, LIFR, CDKN2A,
TCF7L2, HIF1AN, CA2, IL2RA, IAPP, CASR, FOXA1, POU5F1, WNT2, MIR1246, PER1, MAPK14, ENO2, MIR99A, CD274, STAT3, PNP, GSTP1, PRKG1, SORBS2, GATA5, ESRP1, CELA3A, ATF3, GCGR,
S100A8, MIR15A, CX3CL1, HSD11B2, MIDN, CD34, ARHGEF1, PLA2G1B, BMP2, CETP, PRDX2, NSD3, MTAP, SULF2, SLC39A3, MIR34A, YWHAQ, CASP1, CALR, PTGS1, NR5A2, CCL20, TERF2IP, SRC, RB1,
CXCL17, HDAC9, MED25, CYBB, BIRC2, MIR135A2, FLT1, FGF10, CYP2A13, MCU, APEX1, S100P, CMTM5, SNAI2, IL2, MMP10, LIF, LLGL2, PDGFA, MUC13, CDH3, KIF20A, SOX17, PLG, SOX2,
PNLIPRP1, GJB2, PPP4C, BRCA2, GSK3B, SCTR, TNFSF10, ALDH1A3, CDH1, CEACAM6, C2CD2L, PARK7, SLC19A2, ZMYND10, CDK5, ABO, HIF1A, AFP, STX4, ETS1, CLIP1, NPY4R, SLC9A1, ACKR3, PRKD1,
MTR, RNF43, UCHL1, NBN, S100A4, EBAG9, PRKCA, VCL, CCN1, ITGB5, GLUD1, FABP5, GFRA3, NOX4, KMT2A, KPNA7, OSBPL5, SSTR1, CTSB, TNFRSF11B, ICAM1, EZH2, IGHG1, SERPINF1, APP,
IL6R, GLIS3, MAP3K5, SERPINB5, HMGA2, MIR103A2, DAXX, TAC1, CRP, MTDH, ARID1B, VEGFC, PTH1R, CCL5, NGFR, DCK, RAF1, TMSB10, SMAD7, NFATC2, BBC3, FN1, MIR20A, MIR491, EPHA2,
SOCS1, MAPK8, FXYD5, BSG, NR1I2, EYA2, RTRAF, TNFRSF10C, CTSE, BAG3, ADORA2A, ZEB1, HRAS, KLF5, MIR204, WEE1, MUC7, GSN, KLRK1, IFNAR2, MIR217, TGM2, SIRT1, MLH1, ABCC8,
JAK2, SELL, GIPC1, CTNNB1, FFAR1, FSCN1, CD82, MIR191, PPIB, PDIA2, MIR96, PEBP1, COL5A1, NTSR1, LILRB4, F2RL3, CXADR, DNM2, AGER, CLDN1, LDOC1, IL1B, NT5DC3, EFEMP1, GCKR,
CST6, PRKAR1A, PNLIPRP3, RPLP2, IL13, DUSP6, H3-4, MEP1B, SPINK1, MAPKAPK2, MMP26, WFS1, TACR1, RALA, HSPA1B, ASPM, TM7SF3, TNFAIP8, PRKCZ, VASH1, REM2, SH3GLB1, MICA, NFE2L2, TRIM63,
CSF1, RNASE1, KAT2B, CTLA4, SPHK1, CCND2, PLCZ1, TNFRSF10B, KLF11, EPCAM, PRKCB, FGF21, BMP7, XRCC2, RHOT1, TFPI2, SLC29A1, NEWENTRY, TAGLN2, CXCR2, GALNT3, CDK13, CELA1, TERC, CD1D,
NACC1, TRPM8, F2R, WNT1, ARX, XAF1

Gene set: pancreatic
